# positive regulation of cellular biosynthetic process (GO:0031328)

Organism: Caenorhabditis elegans
Source: WormEnrichr library GO Biological Process GeneRIF Predicted zscore
Set type: genes predicted for the term from their co-expression with genes already linked to it

Genes (200):
abts-3, ace-2, acy-3, aex-3, apa-2, atgp-1, B0198.3, bam-2, bar-1, bug-1, C26D10.6, C34F6.10, camt-1, cca-1, ccb-1, cdh-1, ceh-18, cest-26, cfi-1, ckr-2, cla-1, clip-1, cpna-5, daf-4, daf-5,
deb-1, dep-1, dgk-1, dgk-5, DH11.5, dlk-1, dmsr-8, dnbp-1, dyc-1, dyn-1, egl-10, egl-15, egl-19, egl-2, egl-44, egl-8, exc-5, exc-7, F21D12.3, F28C1.3, F28E10.1, F32B5.7, F43B10.1, fln-2, fmil-1,
frm-3, frm-7, gap-1, gbb-1, gei-1, gfrl-1, glt-4, gpa-7, gpcp-1, H10E21.5, H11E01.3, hda-4, hif-1, hir-1, hlb-1, hlh-30, ida-1, ilcr-1, inx-1, jac-1, jnk-1, jph-1, K02A6.3, K05F1.6, K09F5.6,
kcc-2, kin-1, kin-2, kin-29, klc-2, klp-4, lev-10, lfi-1, lgc-39, lim-9, lin-14, lin-18, lin-2, lin-59, madd-2, marc-5, max-1, mca-3, mef-2, mgl-2, mig-39, mlk-1, mpz-1, mrp-1, nca-2,
ncr-1, ncs-2, ncx-2, nep-11, nep-2, nep-21, nhr-88, nhx-4, nkb-1, nlg-1, nlr-1, nrx-1, olrn-1, pan-1, par-1, pde-1, pde-4, pde-6, pdfr-1, pes-7, pitp-1, plc-1, plx-2, pry-1, ptl-1,
ptp-1, ptp-3, qui-1, rbc-1, rbf-1, rgs-6, rhgf-1, rig-3, rig-6, rpm-1, rpy-1, rskn-2, sad-1, saeg-1, sem-4, shn-1, sipa-1, slo-1, slo-2, sma-9, soc-2, spc-1, spv-1, sup-37, syd-1,
syg-1, T12A7.2, T13H5.1, T23F2.2, T28D6.4, tax-6, tmc-1, toe-4, tom-1, tpa-1, trk-1, tub-2, twk-2, unc-10, unc-103, unc-104, unc-13, unc-14, unc-16, unc-2, unc-33, unc-36, unc-41, unc-43, unc-44,
unc-49, unc-53, unc-64, unc-68, unc-7, unc-70, unc-73, unc-79, unc-80, unc-82, unc-83, unc-9, vhp-1, W06H8.6, wdfy-3, wdr-62, xbx-5, Y43F8C.3, Y54G2A.26, Y64G10A.7, zag-1, ZC190.4, zfh-2, zfp-1, zoo-1
